TG(24:1(15Z)/22:4(7Z,10Z,13Z,16Z)/20:2n6)
Homo sapiens, Harmonizome dataset HMDB Metabolites of Enzymes

Link: http://www.hmdb.ca/metabolites/HMDB52256
Set type: metabolite
Association: protein-metabolite associations by manual literature curation
Measurement: association by literature curation

Genes (34):
- MTTP (microsomal triglyceride transfer protein)
- MGLL (monoglyceride lipase)
- APOA1 (apolipoprotein A1)
- PNPLA3 (patatin like domain 3, 1-acylglycerol-3-phosphate O-acyltransferase)
- MOGAT3 (monoacylglycerol O-acyltransferase 3)
- PNLIPRP2 (pancreatic lipase related protein 2 (gene/pseudogene))
- PNLIP (pancreatic lipase)
- CETP (cholesteryl ester transfer protein)
- CEL (carboxyl ester lipase)
- APOA4 (apolipoprotein A4)
- DGAT2 (diacylglycerol O-acyltransferase 2)
- CPT2 (carnitine palmitoyltransferase 2)
- LIPC (lipase C, hepatic type)
- P4HB (prolyl 4-hydroxylase subunit beta)
- APOB (apolipoprotein B)
- PNLIPRP1 (pancreatic lipase related protein 1)
- APOC3 (apolipoprotein C3)
- LIPG (lipase G, endothelial type)
- LIPA (lipase A, lysosomal acid type)
- CPT1B (carnitine palmitoyltransferase 1B)
- APOE (apolipoprotein E)
- CES1 (carboxylesterase 1)
- CPT1A (carnitine palmitoyltransferase 1A)
- LIPE (lipase E, hormone sensitive type)
- SLC27A1 (solute carrier family 27 member 1)
- CD36 (CD36 molecule (CD36 blood group))
- PNPLA4 (patatin like domain 4, phospholipase and triacylglycerol lipase)
- MOGAT1 (monoacylglycerol O-acyltransferase 1)
- LIPF (lipase F, gastric type)
- MOGAT2 (monoacylglycerol O-acyltransferase 2)
- DGAT1 (diacylglycerol O-acyltransferase 1)
- PLB1 (phospholipase B1)
- APOA5 (apolipoprotein A5)
- LPL (lipoprotein lipase)
